GO term: ligase inhibitor activity
Species: Mus musculus
Database: Gene Ontology annotations
Description: Binds to and stops, prevents or reduces the activity of a ligase.
Identifier: GO:0055104
Parent terms: is a enzyme inhibitor activity; is a ligase regulator activity
Aspect: molecular function
Evidence codes: ISO sequence orthology

Genes annotated directly (2):
- Cdkn2a (cyclin dependent kinase inhibitor 2A): enables, ISO
- Cdkn2b (cyclin dependent kinase inhibitor 2B): enables, ISO
